Organism: Homo sapiens
Source: Alliance of Genome Resources disease annotations
Evidence codes: IAGP association of genotype and phenotype; IEA electronic annotation

Associated genes (1):
- P2RX2 (purinergic receptor P2X 2): implicated via orthology, IEA based on P2rx2 (Mmu) | implicated, IAGP

Disease: autosomal dominant nonsyndromic deafness 41
An autosomal dominant nonsyndromic deafness that is characterized by postlingual onset with flat progressive hearing loss and has material basis in autosomal dominant inheritance of heterozygous mutation in the purinergic receptor P2X 2 gene (P2RX2) on chromosome 12q24.
Identifier: DOID:0110567
Synonyms: autosomal dominant deafness 41; AUTOSOMAL DOMINANT NONSYNDROMIC HEARING LOSS 41; DFNA41; P2RX2-related condition
Parent terms: is a autosomal dominant nonsyndromic deafness
